Organism: Homo sapiens
Source: DisGeNET, all sources
Class: Disease or Syndrome

Score 0.1 to 0.3 (3):
- DHCR24 (24-dehydrocholesterol reductase)
- GDF1 (growth differentiation factor 1)
- MMP21 (matrix metallopeptidase 21)

Score below 0.1, mostly text-mined (13):
- ANKRD1 (ankyrin repeat domain 1)
- ACVRL1 (activin A receptor like type 1)
- PDGFRA (platelet derived growth factor receptor alpha)
- SGCD (sarcoglycan delta)
- SNAI1 (snail family transcriptional repressor 1)
- VAV2 (vav guanine nucleotide exchange factor 2)
- VEGFA (vascular endothelial growth factor A)
- HMGA2 (high mobility group AT-hook 2)
- CORIN (corin, serine peptidase)
- ZDHHC8 (zDHHC palmitoyltransferase 8)
- TBX20 (T-box transcription factor 20)
- RBP5 (retinol binding protein 5)
- RBP7 (retinol binding protein 7)

Disease: Total anomalous pulmonary venous return
UMLS: C4551903
